Cell type: Proliferative endothelial cell, Lung
Species: Mus musculus
Database: CellMarker 2.0
Papers: Defining the role of pulmonary endothelial cell heterogeneity in the response to acute lung injury. eLife 2020 (PMID 32091393)
Tissue: Lung
Condition: normal

Marker genes (4):
- Mki67 (antigen identified by monoclonal antibody Ki 67): experiment (PMID 32091393)
- Cdc20 (cell division cycle 20): experiment (PMID 32091393)
- Ccnb2 (cyclin B2): experiment (PMID 32091393)
- Cdk1 (cyclin dependent kinase 1): experiment (PMID 32091393)
